Organism: Homo sapiens
Source: Harmonizome dataset GO Biological Process Annotations
Set type: biological process
Association: gene-biological process associations from curated gene annotations
Measurement: association by literature curation

Genes (11):
GEN1 USP44 DYNC1LI1 PCID2 ANAPC15 LCMT1 XRCC3 TPR DUSP1 MAD2L1 CCNB1

Gene set: regulation of mitotic cell cycle spindle assembly checkpoint
Any process that modulates the rate, frequency, or extent of the mitotic cell cycle spindle assembly checkpoint, a cell cycle checkpoint that delays the metaphase/anaphase transition of a mitotic nuclear division until the spindle is correctly assembled and chromosomes are attached to the spindle. (Gene Ontology, GO_0090266)
Link: http://amigo.geneontology.org/amigo/term/GO:0090266
